calcium ion transmembrane transporter activity
Macaca mulatta, Gene Ontology annotations

Enables the transfer of calcium (Ca) ions from one side of a membrane to the other.

Identifier: GO:0015085
Parent terms: is a metal ion transmembrane transporter activity
Child terms with annotated genes: calcium channel activity (108); P-type calcium transporter activity (9); calcium:monoatomic cation antiporter activity (14)
Aspect: molecular function
Evidence codes: IBA biological aspect of ancestor; IEA electronic annotation

Genes annotated directly (1):
- TMEM165 (transmembrane protein 165): enables, IBA

Genes annotated directly: enables, IEA (14):
- ATP2B3 (ATPase plasma membrane Ca2+ transporting 3)
- TRPV3 (transient receptor potential cation channel subfamily V member 3)
- ATP2A3 (ATPase sarcoplasmic/endoplasmic reticulum Ca2+ transporting 3)
- ITPR3 (inositol 1,4,5-trisphosphate receptor type 3)
- TRPM6 (transient receptor potential cation channel subfamily M member 6)
- ITPR2 (inositol 1,4,5-trisphosphate receptor type 2)
- ATP2B1 (ATPase plasma membrane Ca2+ transporting 1)
- TRPM7 (transient receptor potential cation channel subfamily M member 7)
- ITPR1 (inositol 1,4,5-trisphosphate receptor type 1)
- TRPC3 (transient receptor potential cation channel subfamily C member 3)
- SLC8A2 (solute carrier family 8 member A2)
- TRPM8 (transient receptor potential cation channel subfamily M member 8)
- ATP2B4 (ATPase plasma membrane Ca2+ transporting 4)
- SLC24A5 (solute carrier family 24 member 5)

Further genes annotated to more specific terms (111):
MCOLN3, CACNA2D2, CACNA1H, GRM7, TRPV6, GRIN3B, CACHD1, CACNA1A, PKD2L1, TRPM1, TSPOAP1, CACNB3, CACNA1D, GRIK3, MCOLN1, GRIN2B, STIM2, CACNA1S, CACNG5, CACNA1I, TMEM65, ORAI2, TRPM2, ATP2B2, PKD2,
PSEN1, SLC24A2, ATP2A1, PKDREJ, CATSPER4, TRPC5, HUS1, GRIN2A, TRPC1, CACNA1B, SLC8B1, TRPV1, GHITM, CACNA1F, RYR2, RYR3, CACNG2, TPCN1, TRPM3, SLC30A1, CACNA2D3, CATSPER3, CACNB2, PANX1, ATP2C2,
CACNA2D1, TRPC7, TMC1, CACNG7, CACNA1C, TMCO1, TMEM37, ATP2A2, LOC114669859, OPRM1, SLC8A1, SLC24A1, SLC24A4, TMC2, TRPA1, PANX3, CACNA1G, CACNB4, TRPV2, PKD1L3, LOC100425888, TMBIM6, TRPM4, ATP2C1, RYR1,
GRIK2, TMBIM4, TRPC6, MCOLN2, CATSPER1, LETM1, TPCN2, SLC30A10, CACNA2D4, TMBIM1, FAIM2, GRIN1, SEC61A1, TRPV5, P2RX4, GRIN3A, BNIP1, SLC24A3, CACNG3, CALHM1, ORAI3, GRIN2D, PKD1, CACNG8, CACNB1,
CACNG1, ORAI1, MCU, CACNG4, CACNA1E, SLC8A3, P2RX1, TRPC2, TRPV4, TRPC4, LOC708234
